# FOXP2 (forkhead box P2)

Organism: Homo sapiens
Source: ChEA3 tissue library, prostate
Content: genes co-expressed with the factor in samples of this tissue

Co-expressed genes (300):
ABCA9 PRDM5 XKR4 PPP2R2B ADH4 ARHGAP15 ABRAXAS1 GPLD1 ZNF660 TMC2 MAGI2 PTCHD1 SPATA17 ASPA ZDHHC15 CCDC171 SPEF2 KLF8 GPR155 EPPIN KATNAL2 TPH2 NXNL2 ASB4 ZNF670-ZNF695
RP11-484L7.2 GALR1 ZNF19 RYR3 ABCA8 CTD-2554C21.2 PDE6A KCNV1 HSD17B2 ARL10 MACROD2 IGFL4 TEX9 ABCA6 CCDC30 GADL1 LRP2BP NTRK3 PRDM7 SLFN12L SHC4 HLA-L KIR3DX1 RP11-455G16.1 CYB5R4
WHAMMP3 AMN1 LINC02898 ZNF519 CDH19 ITK CAPS2 AKR1B15 RP11-9J18.1 ADCY2 SLC14A2 FAM47E ZNF333 AC156455.2 SPATA6L RGR PXYLP1 MBD5 CDH6 ERVW-1 OLA1P3 ABCC9 HTN3 CTD-2311M21.2 SEPTIN7P2
FGF13 ANKLE1 CORIN C4BPB CPN2 RBMS3 AL023806.1 FOXL2NB NIBAN3 RP11-646I6.3 PDE7B RFTN2 WTIP KCNN3 CHP2 EFCAB6 SCRG1 ABCB5 KLRD1 SBSPON KIF6 CARD8 KCNE4 DYNAP B4GALNT2
PLCD4 KLHL6 ACSM2B ZNF555 ZNF200 CCDC148 LHFPL5 TESPA1 ALG11 ZFP14 CRYBB2P1 UTS2B HTRA4 LRRC2 COL19A1 WHAMMP2 SLC7A14 ALPK1 CTCFL RP11-307A17.2 STK33 FAM221A FBXL2 DELEC1 CCDC122
AC007326.1 PCDHA4 CSMD3 KYNU TRMT9B ZNF383 NPAP1 EBF1 ZNF793 AC008072.1 ZNF233 DCDC1 CMSS1 RNF115 CCDC125 FCRL5 ODF2L TMEM212 EPB41L4A ATG10 CACNG8 INTU DRC8 DGKG CYB5R5
ZNF788P ACOT11 TMEM236 RP11-568K15.1 C2orf81 KIAA2012 GLIPR1L2 CC2D2A GOLGA2P5 RP5-1000K24.2 HTN1 BAZ2B DCHS2 RASGEF1B TIAM2 DET1 C12orf76 SLC1A6 CALHM5 MLANA ADAM32 ZNF619 USHBP1 RP11-749H20.3 ZSCAN30
CCDC66 FBXO24 EYS ZBTB8B ANKS4B PLEKHA5 SANBR ZNF713 RP11-402K9.1 ZNF891 ELMO1 TTC34 POU5F2 PLA2G4C HERC2P8 CLN5 ZNF347 C5AR2 SLC19A3 APOL4 LILRB4 TRIM73 BEST3 SORCS1 TOGARAM2
SLC28A2 MYOM3 MYLK3 QPRT KLHL33 SCHIP1 CHMP1B2P DDHD1 GPR137C OPRM1 KALRN LRRC74B POC1B MTRFR DMD RP11-308D16.2 HERC2P5 ANK2 ATXN3 CACNA1A ZNF568 SYT15 ACSM2A PLA2R1 PLEKHH2
SLITRK5 INO80C IKZF3 MYORG EFHC1 ATP10B CTC-281F24.3 CACNB4 TRAPPC3L C3orf70 ZNF470 LARGE1 TAC4 CFAP97D1 PPP5D1P REL ZNF234 ZNF37BP PDZD7 AP002962.1 RP11-226E21.4 BEND6 ZNF611 ICA1L TRIM72
ST8SIA1 RP11-453N18.1 TSPAN10 TBCK ATP9B FRA10AC1 AC109486.1 TECRL TCAF2 MTO1 ZNF674 OR7D2 RABGAP1L SHPRH HACD4 SLC16A7 RP11-153M7.3 ZC3H11D NOPCHAP1 SLC4A5 CCDC169 C5AR1 ADGRE2 ZNF224 AC010980.2
ZNF506 FSIP2 WDPCP XAF1 SERPINB9 RAD51D AP4S1 IRAK1BP1 DMAC2L SHANK1 CACNB2 HLA-DQA1 RRN3P1 GRIA1 IGSF6 RBFOX3 TYW5 AKAP19 GYG2P1 ZNF774 ZNF280D GSG1 ZNF493 HYCC2 GTF2IP7
